Organism: Danio rerio
Source: FishEnrichr library Anatomy GeneRIF Predicted zscore
Set type: genes predicted for the term from their co-expression with genes already linked to it

Genes (49):
alcamb, cdh2, cdx4, cemip2, cldn5a, col4a6, cyp26c1, dbx1b, dla, dld, dlx3b, dlx5a, epha4a, fbn3, fgf3, fn1a, foxc1a, foxi3a, foxi3b, frem1b, gata2a, gli1, gli2a, gli2b, greb1,
her8a, hoxb1a, hoxd4a, lama1, lamb1a, meox1, net1, neurog1, nkx2.7, notch3, nr2e1, olig4, pax9, pitx3, ptch2, rax, rpl36, sec31a, smo, sulf1, tbx2b, wnt5b, yap1, zbtb16a

Gene list: thyroid primordium
